hsa-miR-1226
Homo sapiens, Harmonizome dataset TargetScan Predicted Nonconserved microRNA Targets

microRNA 1226. microRNAs (miRNAs) are short (20-24 nt) non-coding RNAs that are involved in post-transcriptional regulation of gene expression in multicellular organisms by affecting both the stability and translation of mRNAs. miRNAs are transcribed by RNA polymerase II as part of capped and polyadenylated primary transcripts (pri-miRNAs) that can be either protein-coding or non-coding. The primary transcript is cleaved by the Drosha ribonuclease III enzyme to produce an approximately 70-nt stem-loop precursor miRNA (pre-miRNA), which is further cleaved by the cytoplasmic Dicer ribonuclease to generate the mature miRNA and antisense miRNA star (miRNA*) products. The mature miRNA is incorporated into a RNA-induced silencing complex (RISC), which recognizes target mRNAs through imperfect base pairing with the miRNA and most commonly results in translational inhibition or destabilization of the target mRNA. The RefSeq represents the predicted microRNA stem-loop. [provided by RefSeq, Sep 2009] (NCBI Entrez Gene Database, 100302232)

Link: http://www.targetscan.org/cgi-bin/targetscan/vert_70/targetscan.cgi?mirg=hsa-miR-1226
Set type: microRNA
Association: target gene-microRNA associations predicted using nonconserved miRNA seed sequences
Measurement: association by computational motif search

Genes (436):
ZNF436, FAHD1, ST8SIA1, ZNF490, RIMS1, KLHL34, ITFG2, ADNP, COPG1, PINK1, EIF2A, DEFB119, TPRX1, CD180, TLL1, KCNJ13, APPL1, SFXN1, ZNF83, ARL5A, NODAL, DECR2, ADRB1, APIP, SPATA2L,
DDRGK1, CXorf58, ABCA12, C1QTNF9, TMEM229B, SNAPC5, ROGDI, GPR65, PKD1L2, RPS29, AKR1C1, PTGER4, MARCHF2, ITSN1, KAT5, TNFAIP8, AKR1C4, AKR1C2, DCTN4, STX5, TNFRSF9, REPIN1, SLC28A1, ADPRH, ABCG1,
GABRP, TAF1C, PDK4, SSU72, CCDC71L, PROP1, ETFRF1, NSUN5, ERICH4, RNF20, GCSAML, ESYT1, UBXN10, SNX19, DEXI, ERVFRD-1, RTP1, LINC01600, GPER1, SLC47A1, CHD3, TMEM150C, ARPC5L, PRRX1, CD55,
TAFA4, TAFA2, MCOLN2, XRCC2, NDUFA5, SLK, TEKT4P2, ARMS2, LSMEM1, THAP11, PTPRE, MINAR1, SLITRK2, IDS, NOTCH2, PPT1, ZNF331, SIRT5, CHKA, RMDN3, ZMYM2, GAS7, GRAMD2A, CDKL2, TMEM222,
PIWIL2, MGME1, ADAMTS9, ERP29, ANXA2, KLHL18, PPM1A, RBMS2, ARID5B, LETMD1, DOK2, B4GALT1, TMEM51, STIL, TMCO1, SPSB2, UBE3C, PRPF40A, CCNQP1, TBC1D22A, KIF24, GPR156, ATF2, PLLP, FGFR1,
ATG16L1, VAMP3, SPON1, SMARCC2, AUTS2, WDR36, MIER1, PPFIBP1, MVB12B, LEPROTL1, CCDC86, NEU1, INCENP, JADE1, CCR5, ZSCAN26, TTC7A, TRAF1, OOSP2, GEMIN8, KCNJ14, XPO4, EDEM1, KLF15, SLC4A9,
PYCR1, WHR1, MXRA7, GSDME, WWP2, PPP1R26, TM9SF4, MAPKAPK2, PTPN18, GTF3C1, TEX22, LETM1, CNDP2, DUXA, CD300LG, CXCL9, HGD, SLC13A5, RAB35, NCBP1, ASB8, EFR3B, MARCHF9, GANC, DGCR8,
HIP1R, SIRPB1, AP3S2, GALK2, ARPIN-AP3S2, ECHDC3, ZNF773, LONRF2, CCDC28A, RIMOC1, BET1L, SLC7A2, GHSR, PCYT2, ICOS, ITPRID2, HCN1, UBA52, ADPGK, ELK4, NHLRC4, LRTM2, KLLN, SAMHD1, KCNE3,
WDR43, GOSR2, LYPLA2, CTBP2, OLFM4, GATA5, TTC9, TMUB1, ZCCHC14, PALLD, ARHGAP35, LOC100130357, UGT3A1, TIMM17A, KIFC2, TRIM9, ARMH3, IGHMBP2, REEP6, KCNJ10, FPGT, GPC2, CELF6, C10orf67, DAG1,
ZBTB40, RSL1D1, CASP8, SNX18, PHOX2A, SPINK6, DRC4, SLC6A15, ACOT7, RPL15, ZIC1, ADIPOR2, SIAH2, LRRC8E, SLC6A1, BUB3, TNS4, RSPO1, TMTC2, USP15, CYTH2, AK2, NWD1, PCARE, ACTR10,
USP7, BAG1, ATP6V1C2, RHOT2, ZNF154, SFT2D2, LRGUK, SLC9A1, TRPV3, PLEKHH1, ZNF780A, RUNX1, NUP153, SPECC1L, TRMU, CDH1, EXOSC10, UBR7, COA4, SLC26A4, DHRS12, CREG2, FZD2, TMED5, COL6A3,
NUBPL, ODAD4, PLEKHA8, GOLGA8B, PGCKA1, PGR, ZSCAN20, CLCN3, RNF224, WDR20, KCMF1, KCNA6, PPP1R3B, ABI1, NME9, CDH5, FGF23, GRB2, TMEM169, HDX, FKBP4, MPZL2, PRADC1, FAT3, SFRP4,
SLC39A6, KLHL5, MUM1, B3GALNT1, PLBD2, USP13, IGF2BP3, FEM1A, ZNF248, SMC1B, SP3, C1orf216, RPAIN, GCFC2, GLRA4, SSR3, ST3GAL6, MAP2K2, POLD3, BTBD3, RAD51D, TSPYL4, SURF6, BNC2, PRKCE,
ZDHHC22, FLCN, CRTAP, PSAT1, PRORP, ITGB1, GLIPR1, MAP6, CSF1, TMEM186, ATP1B1, SH3GL1, SLC60A1, SPTBN1, ZNF227, ROBO1, NCR1, LYPD5, CTSE, ARFGEF1, LRATD2, FBXO10, SMAGP, POMT2, NUP98,
SRPRB, DEFB132, MARCHF3, EYA3, COL6A1, GFOD1, DNM2, SKIDA1, CRTC3, AFG3L2, CALCRL, C2CD5, PIGQ, MFN1, SLC9A8, MELTF, PRRC2C, SCN7A, GPR146, DCLRE1B, ING5, TCF20, ITPR1, CENPK, HUNK,
ERMP1, FCRLA, NEU3, TMEM139, ZNF791, FRAT2, UBOX5, REST, DHRS2, CHD6, TMC8, MB21D2, MANF, ANTXR1, THEMIS2, NEK7, RDX, ATP9A, FBXO31, NRP1, COL4A6, PPIE, PCP4L1, ULK1, HDAC8,
GMIP, BIN2, HHIPL2, SLC17A9, PXDN, NABP2, RASGRF2, FZD5, XIAP, DUSP22, CPEB1, FXYD6, WFDC12, CTLA4, DRC1, PI15, RNF24, SH3BP5L, SIX6, RTKN2, CEMIP2, UCP2, IRF9, AGK, OSGIN1,
TCP10L, MPIG6B, HSPA12A, NPTX2, TPCN2, SFPQ, ABTB1, NIPAL4, SLC28A3, SFMBT1, CBLN3
